Organism: Homo sapiens
Source: miEAA, NPInter mature

microRNAs (128):
hsa-miR-103a-2-5p, hsa-miR-10a-3p, hsa-miR-10b-3p, hsa-miR-1224-3p, hsa-miR-1229-3p, hsa-miR-1251-5p, hsa-miR-1264, hsa-miR-129-5p, hsa-miR-1291, hsa-miR-1299, hsa-miR-132-3p, hsa-miR-134-5p, hsa-miR-138-2-3p, hsa-miR-141-3p, hsa-miR-143-3p, hsa-miR-149-3p, hsa-miR-152-3p, hsa-miR-154-3p, hsa-miR-155-3p, hsa-miR-15b-5p, hsa-miR-16-1-3p, hsa-miR-181a-3p, hsa-miR-181b-5p, hsa-miR-181c-3p, hsa-miR-181d-5p,
hsa-miR-182-3p, hsa-miR-185-3p, hsa-miR-186-3p, hsa-miR-18a-3p, hsa-miR-18b-3p, hsa-miR-18b-5p, hsa-miR-192-3p, hsa-miR-193a-3p, hsa-miR-193b-3p, hsa-miR-195-3p, hsa-miR-199a-3p, hsa-miR-199a-5p, hsa-miR-199b-3p, hsa-miR-199b-5p, hsa-miR-212-5p, hsa-miR-215-5p, hsa-miR-217-5p, hsa-miR-218-1-3p, hsa-miR-219a-5p, hsa-miR-22-3p, hsa-miR-224-5p, hsa-miR-296-3p, hsa-miR-301a-3p, hsa-miR-302a-3p, hsa-miR-302b-3p,
hsa-miR-302d-3p, hsa-miR-302e, hsa-miR-30b-3p, hsa-miR-30d-3p, hsa-miR-30e-3p, hsa-miR-3118, hsa-miR-3120-3p, hsa-miR-3126-3p, hsa-miR-3129-5p, hsa-miR-3167, hsa-miR-3168, hsa-miR-3176, hsa-miR-320b, hsa-miR-320c, hsa-miR-320d, hsa-miR-326, hsa-miR-330-3p, hsa-miR-335-3p, hsa-miR-339-5p, hsa-miR-33a-3p, hsa-miR-33b-3p, hsa-miR-340-5p, hsa-miR-342-3p, hsa-miR-346, hsa-miR-34a-3p,
hsa-miR-34c-5p, hsa-miR-365a-3p, hsa-miR-365b-3p, hsa-miR-372-3p, hsa-miR-373-3p, hsa-miR-377-3p, hsa-miR-410-3p, hsa-miR-424-5p, hsa-miR-425-5p, hsa-miR-4262, hsa-miR-431-5p, hsa-miR-433-3p, hsa-miR-4429, hsa-miR-449a, hsa-miR-449b-3p, hsa-miR-452-3p, hsa-miR-454-3p, hsa-miR-455-3p, hsa-miR-4644, hsa-miR-4676-3p, hsa-miR-4770, hsa-miR-485-3p, hsa-miR-487a-3p, hsa-miR-491-3p, hsa-miR-493-5p,
hsa-miR-494-3p, hsa-miR-495-3p, hsa-miR-497-3p, hsa-miR-498-5p, hsa-miR-503-3p, hsa-miR-515-3p, hsa-miR-519e-3p, hsa-miR-520a-5p, hsa-miR-520b-3p, hsa-miR-520c-3p, hsa-miR-520d-5p, hsa-miR-520e-3p, hsa-miR-520f-3p, hsa-miR-542-3p, hsa-miR-545-3p, hsa-miR-548m, hsa-miR-5688, hsa-miR-576-3p, hsa-miR-582-3p, hsa-miR-605-5p, hsa-miR-6088, hsa-miR-651-5p, hsa-miR-664a-3p, hsa-miR-6884-5p, hsa-miR-7-2-3p,
hsa-miR-760, hsa-miR-874-3p, hsa-miR-892c-3p

microRNA set: UBP1
